# innate activation by cytosolic DNA sensing (M13)

Organism: Homo sapiens
Source: Blood transcription modules (Li and others, 2014)

Genes (11):
- AIM2 (absent in melanoma 2)
- CCL4 (C-C motif chemokine ligand 4)
- CCL5 (C-C motif chemokine ligand 5)
- CXCL10 (C-X-C motif chemokine ligand 10)
- IL1B (interleukin 1 beta)
- IL6 (interleukin 6)
- IRF7 (interferon regulatory factor 7)
- NFKBIA (NFKB inhibitor alpha)
- PYCARD (PYD and CARD domain containing)
- RIGI (RNA sensor RIG-I)
- ZBP1 (Z-DNA binding protein 1)
